Organism: Homo sapiens
Source: Harmonizome dataset DGIdb Drug Targets 2026
Set type: drug
Association: protein-drug associations by data aggregation and curation
Measurement: association by data aggregation

Genes (14):
- DCT (dopachrome tautomerase)
- RLN2 (relaxin 2)
- PC (pyruvate carboxylase)
- ATP7B (ATPase copper transporting beta)
- TGM2 (transglutaminase 2)
- CYP2B6 (cytochrome P450 family 2 subfamily B member 6)
- APP (amyloid beta precursor protein)
- GSTP1 (glutathione S-transferase pi 1)
- TNF (tumor necrosis factor)
- CYP2C9 (cytochrome P450 family 2 subfamily C member 9)
- CYP3A4 (cytochrome P450 family 3 subfamily A member 4)
- CYP1A2 (cytochrome P450 family 1 subfamily A member 2)
- CYP2D6 (cytochrome P450 family 2 subfamily D member 6 (gene/pseudogene))
- HSD17B10 (hydroxysteroid 17-beta dehydrogenase 10)

Set: AMPHOTERICIN B LIPOSOMAL
Link: https://dgidb.org/results?searchType=drug&searchTerms=AMPHOTERICIN B LIPOSOMAL
